# negative regulation of T-helper 2 cell differentiation

Organism: Homo sapiens
Source: miEAA, miRPathDB GO Biological process mature

microRNAs (1):
hsa-miR-21-5p
